Organism: Rattus norvegicus
Source: PathWhiz, Enrichment Map gene sets
Note: members projected from human orthologs

Genes (6):
Adam17, Erbb3, Erbb4, Nrg2, Prkca, Psen1

Pathway: g-Secretase Mediated ErbB4 Signalling Pathway
Identifier: PW122231
